GO term: activation of Janus kinase activity
Species: Homo sapiens
Database: Gene Ontology annotations
Description: The process of introducing a phosphate group to a tyrosine residue of a JAK (Janus Activated Kinase) protein, thereby activating it.
Identifier: GO:0042976
Synonyms: activation of JAK protein; activation of JAK protein by tyrosine phosphorylation; positive regulation of JAK protein activity by tyrosine phosphorylation; tyrosine phosphorylation of JAK protein
Parent terms: is a peptidyl-tyrosine phosphorylation; is a activation of protein kinase activity; part of positive regulation of receptor signaling pathway via JAK-STAT
Aspect: biological process
Evidence codes: IDA direct assay; IMP mutant phenotype; ISS sequence or structural similarity

Genes annotated directly (4):
- JAK2 (Janus kinase 2): involved in, ISS
- PIBF1 (progesterone immunomodulatory binding factor 1): involved in, IDA PMID:16393965
- PRLR (prolactin receptor): involved in, IDA PMID:10585417
- PTK2B (protein tyrosine kinase 2 beta): involved in, IMP PMID:8670418
